Transcription factor: NKX2-5 (NK2 homeobox 5)
Species: Homo sapiens
Database: ChEA3 tissue library, adipose
Content: genes co-expressed with the factor in samples of this tissue

Co-expressed genes (300):
KRT8P32 RSL24D1P4 OR52E3P ATG3P1 RP11-348M3.2 LYPLA2P2 RPS12P24 RP11-476B13.2 DEFB125 AC013404.1 RP11-674I16.2 RP3-437C15.2 RP1-197J16.1 SLC25A6P6 RP11-548K12.12 SPOCK3 CTB-1144G6.5 RP11-1360M22.2 SAPCD2P4 TERF1P2 RP11-336N8.3 CTC-444N24.9 NOS2P1 AP006294.2 RP11-810K23.6
RP11-170N16.1 C1QTNF8 HS3ST6 HOXD11 OR1L3 RP11-337C18.4 RP11-108N13.1 KRT18P42 KRT18P65 OR52E7P RP11-707M1.7 OR4Q3 OR5M9 PPIAP24 RBMXP2 HOXD10 RP3-509I19.6 DAZ4 MARK2P15 PNPT1P2 CTD-2311A18.1 VPS25P1 NUSAP1 RP11-220H4.2 RP11-57B24.1
CTD-2116N17.1 RP11-404O13.4 RP11-398A8.1 RP1-21O18.3 RP11-49P4.7 RP11-435P24.2 RP11-440I14.4 CDT1 RP11-38O14.5 AC009133.23 RP11-511B7.1 MYO5BP1 RPS7P13 CTD-2537I9.19 EEF1A1P21 TP73 TEX44 TRPC7 RP11-368M16.5 ZNF488 OSTCP2 EIF1AXP2 HMGN2P18 RP11-215D10.1 RPL32P31
AKR1B10P1 MCM4 GBX2 GLYATL2 HNRNPA1P3 CACYBPP3 CAB39P1 RPSAP55 TPM3P4 VDAC1P4 ASF1B TYMS CTD-2561J22.3 VDAC1P7 RP11-1348G14.7 CPA6 RPL5P26 AC006011.4 UBE2T CDC27P1 OR51AB1P PTTG1 PATE1 MAPK6P2 MYBL2
MARK2P6 CHCHD4P3 RP11-54F2.1 RP11-109N23.1 DTL RP11-566K11.2 ATAD2 RP4-612B18.3 RP11-350O14.18 RPL23P11 E2F1 RP11-795A2.2 FSTL1 XXBAC-B33L19.15 AP000354.2 MCM2 TAF7L TROAP CENPU RP11-841C19.1 DUX4L18 HMSD RPL30P5 CENPM CTD-2207O23.10
RP11-248C1.4 CDK1 ACTR3P2 RPL7AP33 AC019084.7 RPL6P25 PIANP FAM106DP HMMR SNX18P27 RAD54L NPPB TCP10L2 RP1-85D24.1 RP11-609L3.1 RP11-98E6.1 PBK SMIM45 E2F8 FAM131B FOXM1 EIF3IP1 ACRV1 RP11-791G16.4 RP11-296L22.7
PMAIP1 AC007618.3 RP11-185N2.1 TCF19 SDHDP1 LHX9 NCAPD2 RPS3AP30 OSTCP6 EIF3FP1 LHX3 MELK CTD-2587H24.1 ELOVL2 TEX19 NEIL3 TRIM15 RPL21P8 KCNS2 DEPDC1 AC009133.22 PRAMEF34P CCNB2 GTSE1 LSM3P3
APOBEC3C SMC4 KCNJ18 GAPDHP21 TEX15 CA15P2 UBE2C CKAP2L KIF11 CERS1 RIBC2 PRC1 ANKRD2 MLNR MICB EIF5A2P1 CCNE2 ORC1 CDC6 RRM2 CKAP2 FXNP2 GMPS CENPS-CORT KCNAB3
ZNF732 GPR151 POLA2 UBA52P6 FBXO5 DBIL5P CEP55 AC006499.7 RAD51AP1 NACAD MASTL RP11-466P24.5 RP11-14K2.1 ALG1L7P FAM163B ZWINT SKA3 DHDH AC005019.2 TMSB15A AC006987.5 RP11-212D19.4 RFC5 AC013470.6 TULP3
VN1R82P MKI67 ARL2BPP10 CTC-428G20.1 NEK2 MCM5 OBSCN-AS1 HMGN2P9 WDHD1 RP11-166O4.4 HASPIN AC092568.1 ZNF849P AC015977.5 KIF15 CENPK TENT5A SEM1P1 SYT10 HAUS1P2 KHDC1L BNIP3P6 CHRM4 SMIM11P1 SGO2
RHBDL3 GPR3 GAL3ST4 GPR19 KPNA2 TRIM49B PTX4 CTD-2377D24.2 RPL12P41 RP11-305M3.2 KIF2C KIF18B RP13-235E23.1 NTAN1P3 RP11-486O13.5 FOXL2 PXDN TUBG1 IQSEC3P1 TPX2 CHEK2 SPAG5 RP11-146F11.2 FANCA ASIC2
ACOT12 RP11-472G23.3 BTG4 GINS2 BUB1 AP000889.1 ZNF367 RPL12P40 MYL6P1 TTK FAM111B SNRPD2P2 TMEM26 RP11-10F11.2 TPM3P8 C1QL4 FETUB CD70 AC012065.5 FANCI CDC20 NT5DC4 RP11-197P3.1 CDKN2A OFCC1
